Gene list: Bone Marrow-L2-CD16 Monocyte
Species: Homo sapiens
Database: Enrichr library Azimuth 2023
Set type: marker genes of a cell type
Resource: https://azimuth.hubmapconsortium.org/

Genes (9):
- APOBEC3A (apolipoprotein B mRNA editing enzyme catalytic subunit 3A)
- C1QA (complement C1q A chain)
- C5AR1 (complement C5a receptor 1)
- CD300E (CD300e molecule)
- GPBAR1 (G protein-coupled bile acid receptor 1)
- HES4 (hes family bHLH transcription factor 4)
- LILRA1 (leukocyte immunoglobulin like receptor A1)
- TPPP3 (tubulin polymerization promoting protein family member 3)
- VMO1 (vitelline membrane outer layer 1 homolog)
